# hepatocellular carcinoma (part 4 of 4)

Organism: Homo sapiens
Source: Rat Genome Database disease ontology annotations
Evidence codes: EXP inferred from experiment; HDA high-throughput direct assay; HEP high-throughput expression pattern; IAGP association of genotype and phenotype; IDA direct assay; IEA electronic annotation; IEP expression pattern; IGI genetic interaction; IMP mutant phenotype; ISO sequence orthology; ISS sequence or structural similarity; TAS traceable author statement

A liver carcinoma that has material basis in undifferentiated hepatocytes and located in the liver.

Genes annotated directly: IAGP from ClinVar, continued:
ASAP3 ASB13 ASB2 ASB8 ASCC3 ASH1L ASH2L ASMTL ASPSCR1 ASTL ASTN1 ASTN2 ATAD2 ATAD3A ATAD3B ATAD3C ATE1 ATF1 ATF6 ATF6B ATF7IP ATG10 ATG12 ATG13 ATG16L2
ATG2B ATG3 ATG4A ATG4C ATG9A ATIC ATL1 ATMIN ATN1 ATOH8 ATOSA ATP10D ATP11B ATP11C ATP13A2 ATP13A4 ATP2C1 ATP2C2 ATP5F1A ATP5F1C ATP6AP1 ATP6V0A1 ATP6V0B ATP6V0E1 ATP6V0E2
ATP6V1C1 ATP6V1G2-DDX39B ATP6V1H ATP8B1 ATP8B2 ATP9A ATP9B ATPSCKMT ATR ATRAID ATRX ATXN2 ATXN2L ATXN7L2 AUNIP AVL9 AXDND1 B4GALNT2 B4GALT2 BABAM1 BABAM2 BACE1 BACH2 BAG6 BAHCC1
BAIAP2 BAIAP2L2 BANP BAP1 BARD1 BATF3 BAZ1A BAZ1B BAZ2A BAZ2B BBS7 BBS9 BCAM BCAP29 BCAR1 BCAS1 BCAS4 BCAT2 BCL2L13 BCL6B BCL9L BCLAF1 BCR BDH1 BDH2
BDKRB2 BDP1 BEND3 BICD1 BIN1 BIN2 BIN3 BIRC6 BKGD BLTP2 BLTP3B BMAL1 BMP3 BMP5 BMPR2 BNIP1 BOD1L1 BORA BPIFB2 BPNT1 BPTF BRAP BRAT1 BRCC3 BRD3
BRD4 BRD7 BRD8 BRD9 BRI3 BRIP1 BRME1 BRMS1 BRMS1L BROX BRPF1 BRPF3 BRWD3 BSN BTAF1 BTBD19 BTF3 BTF3L4 BTLA BTN2A1 BTN3A2 BUD13 BYSL C10orf71 C10orf88
C12orf43 C12orf75 C14orf39 C15orf61 C16orf46 C17orf75 C19orf12 C19orf18 C19orf44 C19orf53 C1orf159 C1orf198 C1orf210 C1orf35 C1orf53 C1orf54 C1orf74 C1orf87 C20orf96 C2CD2 C2CD4A C2orf42 C2orf76 C2orf81 C3orf52
C4A C4B C4BPA C4BPB C4orf33 C5 C5orf34 C6orf89 C7 C8B C8G C8orf33 C9orf72 C9orf78 C9orf85 CA1 CA11 CA13 CA14 CA5A CABLES1 CABLES2 CACTIN CACYBP CADM3
CADM4 CADPS CAMK1D CAMK1G CAMK2B CAMK2D CAMK2G CAMKK2 CAMSAP1 CAMSAP2 CAMTA1 CAND2 CANT1 CANX CAPG CAPN11 CAPN12 CAPN13 CAPN2 CAPN9 CAPRIN1 CAPRIN2 CAPSL CAPZA1 CAPZB
CARD19 CARF CARS1 CARS2 CASK CASP4 CASP5 CASP7 CASS4 CASZ1 CATSPER3 CATSPER4 CATSPERB CATSPERE CATSPERQ CAV2 CBFA2T2 CBLC CBR4 CC2D1A CC2D1B CCDC102B CCDC112 CCDC125 CCDC136
CCDC137 CCDC14 CCDC141 CCDC146 CCDC148 CCDC149 CCDC150 CCDC152 CCDC158 CCDC159 CCDC163 CCDC17 CCDC18 CCDC191 CCDC28A CCDC28B CCDC30 CCDC32 CCDC34 CCDC40 CCDC57 CCDC59 CCDC66 CCDC69 CCDC73
CCDC78 CCDC81 CCDC82 CCDC88A CCDC88B CCDC90B CCDC93 CCDC9B CCHCR1 CCNB3 CCND3 CCNH CCNL1 CCR2 CCS CCSER1 CCSER2 CCT3 CCT5 CCT6A CCT7 CCZ1 CCZ1B CD109 CD177
CD209 CD33 CD38 CD3E CD4 CD48 CD55 CD58 CD74 CD99 CD99L2 CDC123 CDC14B CDC27 CDC37L1 CDC42 CDC42BPA CDC42BPB CDC5L CDC7 CDC73 CDH26 CDH4 CDH5 CDH8
CDHR2 CDHR5 CDK11A CDK11B CDK17 CDK18 CDK5RAP2 CDK5RAP3 CDKL5 CDKN2AIP CDKN2B-AS1 CDRT15 CDS2 CDV3 CDYL CDYL2 CECR2 CELF1 CELSR1 CELSR2 CENATAC CENPC CENPH CENPI CENPX
CEP104 CEP112 CEP120 CEP170 CEP170B CEP192 CEP350 CEP41 CEP43 CEP57L1 CEP72 CEPT1 CERCAM CERS4 CERS5 CERS6 CFAP221 CFAP45 CFAP74 CFB CFDP1 CFH CFHR4 CFHR5 CFI
CFL2 CFTR CGNL1 CHADL CHCHD5 CHCHD7 CHD7 CHDH CHEK2 CHFR CHIC2 CHID1 CHKA CHLSN CHMP2B CHMP4A CHMP5 CHP1 CHRD CHRDL2 CHRM3 CHST10 CHST11 CHTF18 CHUK
CIBAR1 CIITA CIP2A CISD1 CISH CKS2 CLASP1 CLASP2 CLASRP CLCN5 CLDN15 CLDN19 CLDND2 CLEC4D CLEC4F CLINT1 CLIP1 CLK1 CLK2 CLK4 CLNS1A CLOCK CLPB CLPTM1 CLPX
CLU CLUH CLVS1 CMPK1 CMTM4 CMYA5 CNBP CNEP1R1 CNIH4 CNN3 CNNM4 CNOT10 CNOT12 CNOT3 CNOT8 CNST CNTLN CNTN3 CNTN5 CNTN6 CNTNAP3 CNTRL CNTROB COA8 COBL
COG3 COG6 COL11A1 COL12A1 COL14A1 COL16A1 COL21A1 COL22A1 COL24A1 COL25A1 COL27A1 COL4A6 COL5A3 COL6A3 COL6A6 COLEC12 COMMD10 COMMD7 COMMD8 COP1 COPA COPB1 COPG1 COPS7B COQ7
COQ8B CORO1B CORO2B COX20 COX7A2 COX7C CPE CPEB1 CPEB4 CPED1 CPLANE2 CPNE1 CPNE2 CPNE3 CPNE5 CPQ CPSF1 CPSF3 CPSF4L CPT1A CPTP CPVL CPZ CR1 CRABP2
CRACD CRACR2A CRADD CRB1 CRBN CRCP CRCT1 CREB3L1 CREB3L3 CREB3L4 CREBBP CREBRF CREG1 CRELD2 CREM CRLS1 CRNKL1 CROCC CRTC2 CRY1 CRYAA CRYBG2 CRYZL1 CSDE1 CSF1
CSF2RA CSGALNACT2 CSMD3 CSNK1D CSNK1G2 CSPP1 CSRNP3 CSRP2 CST9L CSTF3 CTBP1-DT CTCF CTDSP1 CTDSPL CTHRC1 CTNNAL1 CTNNBL1 CTNND2 CTSA CTSH CTTN CTU2 CTXN2 CUEDC1 CUL1
CUL2 CUL4B CUL5 CUL7 CUL9 CWC22 CWC25 CWC27 CWF19L1 CXCL13 CXCR2 CXXC1 CYB561A3 CYB5R1 CYB5R3 CYC1 CYFIP1 CYFIP2 CYP20A1 CYP21A2 CYP2A13 CYP2A6 CYP2A7 CYP2C18 CYP2D6
CYP2F1 CYP3A4 CYP4B1 CYP4F11 CYP4F12 CYP4F8 CYP4V2 CYP4Z1 CYP7A1 CYP7B1 CYREN CYRIB CYTH1 CYTH2 CYTH4 CYTIP D2HGDH DAAM1 DAB2 DACH2 DAGLA DAO DAP DAP3 DAPK1
DARS1 DAZAP1 DBI DBN1 DBNL DBP DCAF1 DCAF12 DCAF13 DCAF4 DCAF6 DCAF8 DCBLD1 DCBLD2 DCDC1 DCDC2B DCHS1 DCK DCLRE1A DCP2 DCTN1 DCUN1D1 DCXR DDAH2 DDB1
DDHD2 DDI2 DDRGK1 DDX1 DDX10 DDX11 DDX12B DDX18 DDX27 DDX31 DDX41 DDX42 DDX43 DDX46 DDX49 DDX5 DDX51 DDX54 DDX55 DDX59 DDX60 DEAF1 DECR1 DEF6 DELE1
DELEC1 DENND11 DENND1A DENND1B DENND1C DENND2C DENND3 DENND4B DEPDC7 DEPTOR DERA DERL1 DESI2 DET1 DEUP1 DFFB DGAT1 DGKA DGKB DGKD DGKH DGKQ DGKZ DHDDS DHFR
DHRS11 DHRS12 DHRS4L2 DHRS7 DHRS9 DHRSX DHTKD1 DHX30 DHX34 DHX35 DHX36 DHX37 DHX57 DHX8 DHX9 DIDO1 DIMT1 DIPK1C DIPK2A DIS3L2 DIXDC1 DKC1 DLAT DLG5 DMAP1
DMD DMXL1 DNAAF10 DNAAF19 DNAAF5 DNAH11 DNAH14 DNAH17 DNAH6 DNAH7 DNAH8 DNAJA1 DNAJA2 DNAJB11 DNAJB6 DNAJC10 DNAJC15 DNAJC19 DNAJC21 DNAJC24 DNAJC4 DNASE1L1 DNER DNHD1 DNM3
DNMBP DOC2B DOCK1 DOCK10 DOCK4 DOCK5 DOCK9 DONSON DOP1B DPH5 DPH7 DPP3 DPP4 DPP7 DPY19L1 DPY19L4 DPY30 DRAP1 DRC5 DRC8 DRG1 DROSHA DSP DST DSTYK
DTNA DTX2 DTX4 DUOX1 DUSP10 DUSP19 DUSP2 DUSP22 DUSP5 DVL1 DYNC1H1 DYNC1LI2 DYNC2H1 DYRK1A DYRK3 DZIP3 E2F5 E2F6 E4F1 EBNA1BP2 ECHDC2 ECPAS EDA EDARADD EDEM3
EDF1 EDIL3 EEA1 EEF1A1 EEF1AKMT1 EEF1D EEF2KMT EEIG1 EEIG2 EFCAB13 EFCAB3 EFCAB5 EFCAB7 EFCC1 EFHB EFL1 EFR3B EGFL7 EGLN1 EHBP1 EHBP1L1 EHD4 EHMT1 EIF1 EIF1AX
EIF1AY EIF1B EIF2A EIF2AK2 EIF2AK4 EIF2B3 EIF2B5 EIF2D EIF3A EIF3B EIF3C EIF3D EIF3E EIF3G EIF3I EIF3J EIF3K EIF3M EIF4A2 EIF4B EIF4E2 EIF4E3 EIF4ENIF1 EIF4G1 EIF4G2
EIF4G3 EIF5 EIF5A EIF5B ELAC2 ELF1 ELF5 ELFN1 ELK1 ELL2 ELMO1 ELMOD2 ELOC ELOVL5 ELOVL7 ELP1 ELP2 ELP3 ELP5 EMB EMC2 EMC4 EME1 EMID1 EMILIN1
EMILIN2 EML3 EML4 EML6 EMP2 EMSY EN2 ENGASE ENKD1 ENO3 ENOSF1 ENOX1 ENOX2 ENPEP ENPP2 ENPP5 ENPP7 ENSA ENTPD2 ENTPD6 ENTREP1 ENY2 EP400 EPB41L2 EPB41L3
EPB41L4A EPB41L4B EPB41L5 EPC1 EPC2 EPG5 EPHA2 EPHB3 EPHB4 EPM2A EPN1 EPRS1 EPS15L1 EPSTI1 ERAP1 ERBB2 ERBIN ERC1 ERCC3 ERCC4 ERGIC1 ERI1 ERI3 ERO1B ESAM
ESCO2 ESPN ESRP1 ESRRG ESYT2 ETHE1 ETNPPL ETV3 EVC EWSR1 EXD3 EXOC1 EXOC2 EXOC3 EXOC5 EXOC7 EXOSC10 EXOSC5 EXOSC7 EXT1 EXT2 EYA3 EZR F13B F3
F5 F7 FAABTP FAAH FAAH2 FAAP20 FABP12 FABP6 FADS2 FAF1 FAF2 FAHD2B FAM110B FAM114A1 FAM117A FAM120B FAM120C FAM124A FAM131A FAM135A FAM13B FAM13C FAM151B FAM161B FAM162A
FAM162B FAM168A FAM177B FAM184A FAM193B FAM201A FAM20C FAM227B FAM234A FAM3A FAM3B FAM76B FAM91A1 FAM9B FANCE FANCM FARP1 FARSA FARSB FASTK FASTKD1 FASTKD2 FASTKD4 FAT4 FBH1
FBLN2 FBLN5 FBN2 FBN3 FBXL13 FBXL17 FBXL2 FBXL20 FBXL5 FBXL6 FBXO3 FBXO31 FBXO33 FBXO41 FBXO42 FBXO43 FBXO7 FBXO9 FBXW10 FCAMR FCGBP FCGR2A FCGRT FCHO2 FCRL2
FCRL3 FCRL6 FCRLA FDXR FECH FER FERRY3 FEZ2 FGA FGB FGD3 FGD6 FGF1 FGGY FGL1 FH FHAD1 FHIP1B FHIP2A FHIP2B FHIT FILIP1 FIRRM FKBP11 FKBP5
FKBPL FKTN FLAD1 FLCN FLI1 FLNC FLOT1 FLT3LG FMN1 FMNL2 FMNL3 FMO1 FMO3 FMO4 FMR1 FN3KRP FNBP1 FNBP4 FNDC3A FNTA FOLH1 FOXJ3 FOXP4 FOXRED2 FRA10AC1
FREM2 FRG1 FRK FRMD4A FRRS1 FRS3 FRY FRYL FRZB FSAF1 FSD1L FSIP1 FTCD FTO FUBP3 FUNDC2 FUS FYB2 FYTTD1 FZR1 G3BP1 GAA GABBR1 GABPB2 GABRG3
GABRR3 GADD45G GAK GALC GALE GALK1 GALNT15 GALNT2 GALNTL6 GALP GALT GAN GANC GAPVD1 GAREM1 GARS1 GART GAS2L1 GASK1A GATAD2A GATAD2B GATB GBA1 GBE1 GBP3
GBP7 GCA GCAT GCC2 GCFC2 GCM1 GCN1 GCNT1 GCSH GDAP1 GDAP2 GEMIN5 GEMIN8 GEN1 GET4 GFM1 GFPT2 GFUS GGA2 GHDC GIPC1 GIPR GIT2 GLB1 GLB1L
GLCE GLE1 GLG1 GLI4 GLMN GLTPD2 GLYAT GLYATL3 GLYCTK GMPR2 GNA14 GNAI2 GNAT1 GNB5 GNL3 GNLY GNPAT GNPTAB GOLGA2 GOLGA3 GOLGA4 GOLGA6B GON4L GOPC GORAB
GORASP1 GORASP2 GOSR1 GPAA1 GPAM GPAT2 GPAT3 GPATCH1 GPATCH11 GPATCH2 GPATCH3 GPBP1 GPBP1L1 GPC6 GPCPD1 GPD1 GPHRA GPI GPLD1 GPN1 GPR107 GPR162 GPS1 GPSM1 GPSM2
GPT GPX7 GRAMD1A GRAMD1C GRAMD4 GRB10 GRB14 GRHL1 GRIA1 GRIA3 GRIA4 GRIK3 GRIPAP1 GRK2 GRK4 GSAP GSDMD GSE1 GSTM2 GSTM3 GSTM4 GSTT2 GSTZ1 GTF2B GTF2F1
GTF2F2 GTF2H2 GTF2H3 GTF2H5 GTF2IRD2 GTF2IRD2B GTF3A GTPBP10 GUCY1A1 GUF1 GUK1 GZMA H1-10-AS1 H2AZ2 H2BC5 HAAO HABP4 HACL1 HAGH HAGHL HAP1 HAPLN3 HAUS5 HAUS6 HAUS8
HBP1 HBS1L HDAC1 HDAC10 HDAC11 HDAC3 HDAC7 HDAC9 HDGF HDGFL2 HDHD2 HDHD5 HDLBP HEATR1 HEATR3 HEATR5B HECTD1 HECTD3 HECTD4 HEG1 HELQ HELZ HELZ2 HEMK1 HEPH
HERC2 HERC4 HERC6 HERPUD2 HEXB HEXD HGH1 HHAT HHATL HHLA1 HIBADH HINT1 HIP1 HIP1R HIPK1 HIPK2 HIPK3 HIVEP1 HK3 HLA-A HLA-B HLA-C HLA-DMA HLA-DQA2 HLA-DRB1
HLA-DRB5 HLA-F HLA-G HLCS HLTF HMBOX1 HMBS HMCN1 HMGCLL1 HMGXB3 HMGXB4 HNF4G HNRNPDL HNRNPLL HNRNPU HNRNPUL1 HOMER2 HOOK1 HP1BP3 HPF1 HPN HPR HPS3 HPS5 HPSE2
HPX HRG HS2ST1 HSCB HSD17B12 HSD17B13 HSD17B4 HSD17B7 HSF1 HSP90AB1 HSP90B1 HSPA12B HSPA14 HSPA4 HSPA4L HSPA8 HSPBAP1 HSPG2 HSPH1 HTR7 HTRA3 HTRA4 HTT HUS1 HUWE1
HVCN1 HYCC1 HYOU1 IAH1 IARS1 IBTK ICE1 ICE2 ICMT-DT ID2 IDE IDI1 IDO2 IDS IDUA IFI16 IFI27 IFI30 IFI6 IFITM2 IFNAR1 IFT54 IFT57 IFT88 IGFBP3
IGFBP5 IGFBP7 IGFLR1 IGSF10 IGSF21 IGSF8 IGSF9 IK IKBKB IKZF2 IL11RA IL12RB2 IL13RA1 IL17RB IL17RC IL17RE IL18RAP IL1R2 IL27 IL27RA IL2RA IL36R IL3RA IL4R IL6R
IL7 ILF2 ILKAP IMMP1L IMP4 IMPA1 IMPDH1 IMPG1 INAVA INPP1 INPPL1 INSIG1 INTS1 INTS11 INTS15 INTS3 INTS4 INTS6 INTS7 INTS8 INTS9 IPO13 IPO4 IPO5 IPO7
IPO8 IPO9 IQCE IQSEC1 IRAG1 IRF1 ISG20L2 ISOC1 ISOC2 ITCH ITFG1 ITGA11 ITGA9 ITGAV ITGAX ITGB2 ITGB3 ITGB3BP ITGB4 ITGB6 ITGB8 ITIH1 ITIH2 ITM2B ITM2C
ITPK1 ITPKB ITPR2 ITPR3 ITPRID2 ITPRIPL2 ITSN1 ITSN2 IVNS1ABP IWS1 JAG2 JAK3 JAM2 JCAD JMJD1C JMY JOSD2 JPT2 JTB KALRN KANK4 KANSL1 KANSL2 KANSL3 KAT14
KAT2A KAT6A KAT7 KAT8 KATNAL1 KATNAL2 KATNB1 KATNIP KAZN KBTBD4 KCNG3 KCNH5 KCNIP3 KCNK9 KCNT2 KCTD1 KCTD18 KCTD20 KCTD3 KCTD5 KCTD9 KDM2A KDM4C KDM5A KDM5D
KDM6B KHDRBS1 KHDRBS3 KHK KHSRP KIAA0040 KIAA0513 KIAA0586 KIAA1143 KIAA1191 KIAA1328 KIAA1614 KIDINS220 KIF12 KIF13A KIF13B KIF21B KIF22 KIF26B KIF27 KIF2A KIF3B KIF5B KIF6 KIF9
KIFAP3 KIFC2 KIFC3 KIN KIRREL1 KIT KLB KLF10 KLHDC1 KLHDC10 KLHDC8A KLHDC9 KLHL12 KLHL2 KLHL20 KLHL27 KLHL29 KLHL3 KLK3 KLK5 KLRC3 KMT5B KNG1 KNL1 KNTC1
KPNA3 KPNA4 KPRP KRABD3 KRT14 KRT7 KRT8 KRT80 KRTCAP3 KSR1 KTN1 KYAT3 KYNU L3HYPDH L3MBTL4 LACTB LACTB2 LAMA2 LAP3 LAPTM4B LARP1 LARP1B LARP4 LARS1 LAT2
LATS1 LAX1 LBR LCLAT1 LCMT1 LCN8 LCORL LCP2 LCT LDAH LDHA LDHB LDHD LDLRAD4 LEMD2 LEO1 LGALS3BP LGALS8 LGALS9 LGALS9C LGMN LHX9 LIFR-AS1 LILRA1 LILRA3
LILRB1 LILRB2 LILRB4 LIMCH1 LIME1 LIMK1 LIMK2 LIMS1 LIN54 LINC00466 LINC00620 LINC00629 LINC00880 LINC00963 LINC01588 LINC02898 LINGO2 LIPA LIPG LLGL1 LLGL2 LMBR1 LMBRD1 LMBRD2 LMCD1
LMNA LMNTD1 LMNTD2 LMOD1 LMTK1 LMTK3 LNPEP LNPK LNX2 LOC100506124 LONP1 LOXL4 LPCAT1 LPIN3 LPP LRCH3 LRFN2 LRFN3 LRIG1 LRIG2 LRMDA LRP1 LRP12 LRP8 LRRC28
LRRC37A3 LRRC37B LRRC3B LRRC40 LRRC41 LRRC43 LRRC45 LRRC47 LRRC66 LRRC69 LRRC71 LRRC8B LRRCC1 LRRFIP1 LRRFIP2 LRSAM1 LRWD1 LSG1 LSM1 LSM14A LSM2 LSM4 LSM5 LSM6 LSMEM2
LTBP1 LTBP2 LTN1 LTO1 LTV1 LY96 LYAR LYN LYPD5 LYPD6B LYPLA2 LYPLAL1 LYRM1 LYSET LZIC LZTS3 MACF1 MACROH2A2 MADCAM1 MADD MAEA MAF1 MAGEB6 MAGEC1 MAGI1
MAGI3 MAGOH MAGOHB MAIP1 MAK MALSU1 MAMDC4 MAML1 MAML3 MAN1A1 MAN1A2 MAN2A1 MAN2B1 MAN2B2 MAN2C1 MANBAL MANSC1 MAOB MAP2 MAP2K3 MAP3K12 MAP3K13 MAP3K19 MAP3K2 MAP3K4
MAP3K5 MAP4K3 MAP4K5 MAP7D1 MAPDA MAPK13 MAPK6 MAPK8IP3 MAPK9 MAPKAPK2 MAPKAPK5 MAPKBP1 MARCHF6 MARF1 MARK3 MAST2 MAST3 MASTL MATN2 MBNL1 MBOAT2 MBP MCAM MCC MCCC1
MCF2L MCL1 MCM3 MCM5 MCM6 MCMDC2 MCOLN1 MCOLN2 MCTP2 MDC1 MDFIC MDH2 MDM4 ME3 MEAK7 MECOM MED10 MED12 MED13 MED16 MED25 MED28 MED4 MED8 MEF2D
MEGF6 MEGF8 MEIG1 MEIOC MELTF MEMO1 MEP1B MEPCE MESP2 METAP1 METTL13 METTL17 METTL21A METTL22 METTL24 METTL25 METTL26 METTL2A METTL2B METTL4 METTL6 METTL8 MFF MFN1 MFNG
MFSD1 MFSD11 MGAM MGAT4A MGAT4B MGAT5 MGRN1 MGST1 MGST2 MGST3 MIA3 MIB1 MIB2 MICAL2 MICALL2 MICU2 MICU3 MIDEAS MIGA2 MIIP MINDY1 MINDY3 MIPEP MIS18BP1 MIX23
MKLN1 MKNK1 MKNK2 MKRN2 MKS1 MLEC MLF2 MLLT1 MLST8 MLX MLXIP MMADHC MMEL1 MMP15 MMUT MND1 MNMIP1 MNX1 MOB2 MOCOS MOCS2 MON2 MORF4L1 MORN1 MOSPD2
MOV10 MPG MPI MPND MPZL1 MRC2 MREG MRGBP MROH1 MROH2B MROH6 MROH8 MRPL13 MRPL14 MRPL18 MRPL19 MRPL20 MRPL21 MRPL24 MRPL3 MRPL37 MRPL4 MRPL45 MRPL49 MRPL55
MRPL58 MRPS10 MRPS12 MRPS15 MRPS22 MRPS27 MRPS31 MRPS33 MRPS5 MRPS9 MRRF MRTFA MRTO4 MS4A13 MS4A6A MS4A7 MSANTD2 MSC MSH2 MSH4 MSH6 MSI2 MST1 MSTO1 MT1B
MT1G MTARC2 MTCH2 MTCL2 MTCL3 MTERF3 MTF2 MTFR1 MTG1 MTG2 MTHFD1L MTHFD2L MTIF2 MTMR11 MTREX MTSS1 MTSS2 MTX1 MTX2 MUC1 MUC20 MUC4 MVB12B MVP MXI1
MYB MYBL1 MYBPC2 MYCBP2 MYEF2 MYG1 MYH10 MYH15 MYL12A MYL12B MYLK4 MYO10 MYO18B MYO19 MYO1A MYO1B MYO5B MYO5C MYO6 MYO7A MYO7B MYOCD MYOM2 MYOM3 N4BP1
NAA15 NAA16 NAA25 NAA30 NAA35 NAAA NAB1 NABP2 NACA NADK NADSYN1 NALF1 NANP NAPB NAPRT NARS1 NARS2 NASP NAT10 NAT8 NAV2 NAXE NBAS NBEAL1 NBPF1
NBPF10 NBPF15 NBPF3 NBR1 NCBP1 NCF1 NCF2 NCKAP1 NCOA1 NCOA6 NCOA7 NCOR2 NCSTN NDC1 NDOR1 NDRG1 NDRG2 NDUFA1 NDUFA10 NDUFAF6 NDUFAF7 NDUFB5 NDUFC1 NDUFS1 NDUFS2
NDUFS6 NDUFV2 NECAB2 NECTIN2 NEDD4 NEDD4L NEDD9 NEIL1 NEK11 NEK3 NEK4 NEK6 NEK9 NELFB NELL2 NEO1 NEXN NFASC NFATC4 NFE2L3 NFKBIB NFKBIE NFKBIZ NFX1 NHLRC2
NHP2 NHSL3 NIBAN2 NID1 NINL NIPBL NIPSNAP1 NISCH NLE1 NLK NLN NLRP3 NLRX1 NMD3 NME7 NMNAT2 NMRK1 NOAZFP NOB1 NOC2L NOC3L NOC4L NOCT NOL10 NOL11
NOL4 NOL6 NOL7 NOL8 NOL9 NOM1 NOMO1 NOMO2 NOMO3 NOP53 NOP56 NOP58 NOS1 NOS1AP NOTCH2 NOTCH2NLA NOXA1 NPC1L1 NPEPPS NPHP3-AS1 NPHP4 NPHS2 NPLOC4 NPM1 NPRL3
NR1D2 NR1H3 NR1I3 NR2C1 NR3C1 NR4A2 NRBP1 NRDC NRDE2 NRG2 NRN1 NRXN3 NSA2 NSD1 NSD2 NSFL1C NSG2 NSL1 NSMAF NSMCE2 NSMCE4A NSUN2 NSUN3 NSUN4 NSUN5
NT5C NT5C3B NT5DC2 NTAQ1 NTN4 NUAK2 NUCB2 NUCKS1 NUCLEOLIN NUDCD1 NUDT16 NUDT7 NUFIP2 NUGGC NUMA1 NUP107 NUP133 NUP153 NUP160 NUP188 NUP210 NUP214 NUP35 NUP37 NUP43
NUP85 NUP88 NUP98 NUPR1 NVL NWD1 NXPE2 OARD1 OAS3 OASL OBSCN OCA2 OCIAD2 OCLN OCRL ODAD2 ODF2 ODF2L OFD1 OGFOD3 OGG1 OGT OLA1 OPA1 OPLAH
OPTN OR2L13 ORC2 ORC4 ORC5 ORC6 ORM1 OSBP OSBPL1A OSBPL3 OSBPL5 OSBPL6 OSBPL9 OSER1 OSMR OTUD4 OTUD7B OXNAD1 OXR1 OXSR1 P2RX4 PA2G4 PABPC1 PACRG PACRGL
PAG1 PAH PAIP1 PAK1 PAK1IP1 PAK2 PAK4 PALMD PALS2 PANK3 PANX3 PAOX PAPSS2 PAQR6 PARD3 PARD3B PARG PARN PARP10 PARP14 PARP2 PARP3 PARP4 PARP8 PATJ
PATL1 PAX5 PAXBP1 PBDC1 PBRM1 PBX1 PBX2 PBX4 PBXIP1 PCCA PCCB PCDH11X PCDH11Y PCDH15 PCLO PCM1 PCMTD1 PCNT PCNX1 PCNX2 PCNX3 PCNX4 PCOLCE PCOLCE2 PCP4L1
PCSK5 PCSK9 PCYT1B PDCD11 PDCD6IP PDCD7 PDCL PDCL3 PDE11A PDE3A PDE3B PDE4A PDE4D PDE4DIP PDE6A PDE7A PDE8A PDGFA-DT PDGFRA PDIA5 PDK3 PDLIM5 PDPR PDRG1 PDS5A
PDS5B PDXDC1 PDXK PDZD2 PDZD7 PEAR1 PECR PEPD PER2 PER3 PES1 PEX14 PEX5L PEX7 PFDN1 PFDN2 PFDN5 PFDN6 PFKFB1 PFKFB2 PFKL PFKP PGAM1 PGAP2 PGAP6
PGLYRP1 PGLYRP2 PGM1 PGM3 PGS1 PHACTR2 PHACTR4 PHAF1 PHAX PHC2 PHF10 PHF12 PHF14 PHF19 PHF20 PHF3 PHF7 PHLDB3 PHTF2 PHYHD1 PI16 PI4K2B PI4KA PIBF1 PICK1
PIEZO1 PIEZO2 PIGK PIGR PIGS PIGX PIK3C2A PIK3C2B PIK3C2G PIK3R4 PIKFYVE PIM3 PIP4K2A PIP4K2B PIP5K1A PIP5K1C PISD PITPNC1 PITPNM1 PITPNM2 PIWIL3 PJA2 PKD1 PKD1L2 PKD1L3
PKHD1L1 PKN1 PKN3 PLA1A PLA2G4A PLA2G6 PLA2G7 PLAAT3 PLAC9 PLAUR PLCB3 PLCD3 PLCXD1 PLCZ1 PLD5 PLEKHA1 PLEKHA5 PLEKHA6 PLEKHA7 PLEKHA8 PLEKHG4B PLEKHM2 PLEKHM3 PLEKHS1 PLK3
PLPP1 PLRG1 PLS1 PLS3 PLTP PLXNA2 PLXNB2 PLXND1 PMM1 PMP2 PMS2 PMVK PNISR PNN PNPLA1 PNPLA7 POC5 PODN PODXL2 POFUT4 POGZ POLD2 POLE2 POLI POLL
POLN POLQ POLR1C POLR2B POLR2G POLR2I POLR2J POLR3B POLR3C POLR3E POLR3F POLR3G POLR3GL POLRMT POM121 POM121C POMP POP1 POP4 POU2F1 POU2F2 POU5F1 PPARD PPARGC1A PPARGC1B
PPFIA2 PPFIBP1 PPFIBP2 PPHLN1 PPID PPIE PPIF PPIG PPIH PPIP5K2 PPL PPM1D PPP1R12A PPP1R12B PPP1R13B PPP1R16A PPP1R1C PPP1R42 PPP2R1A PPP2R1B PPP2R3B PPP2R3C PPP2R5D PPP3CB PPP3R1
PPP4R3A PPP4R3B PPP6C PPP6R1 PPP6R2 PPP6R3 PRADC1 PRAG1 PRAMEF4 PRCC PRCP PRDM2 PRDM9 PRDX5 PREB PRG4 PRIM2 PRKACB PRKAR1A PRKAR1B PRKCD PRKCI PRKD2 PRKG1 PRKX
PRMT1 PRMT2 PRMT5 PRMT7 PRODH2 PROM2 PROS1 PRP4K PRPF3 PRPF38A PRPF39 PRPF40A PRPF40B PRR14L PRRC1 PRRC2A PRRC2B PRRC2C PRSS12 PRSS23 PRUNE2 PRXL2B PSD PSD3 PSD4
PSEN2 PSG7 PSMA5 PSMA7 PSMB2 PSMB3 PSMB4 PSMB9 PSMC5 PSMD13 PSMD4 PSMD6 PSMD9 PSME2 PSMF1 PSMG1 PSPC1 PSPH PSTPIP2 PTBP2 PTCHD4 PTDSS1 PTDSS2 PTGER3 PTGES2
PTGFRN PTGR1 PTP4A2 PTPN1 PTPN11 PTPN14 PTPN21 PTPN23 PTPN4 PTPN6 PTPN9 PTPRA PTPRD PTPRH PTPRJ PTPRK PTPRM PTPRN PTPRN2 PTPRS PTPRT PTPRU PTRHD1 PUF60 PUM2
PUM3 PUS10 PUS7 PUS7L PUSL1 PVALB PWP2 PWWP2A PWWP3A PXDC1 PXDNL PXK PXMP2 PXN PYCR3 PYGB QDPR QKI QNG1 QPCT QRICH2 QRSL1 QSER1 QSOX1 QTRT2
R3HCC1L R3HDM1 RAB11FIP1 RAB11FIP2 RAB11FIP4 RAB12 RAB13 RAB14 RAB18 RAB1A RAB21 RAB2A RAB3C RAB3GAP1 RAB4A RAB5C RAB7A RABEP1 RABEPK RABGAP1L RABGGTB RABL2A RABL3 RAC3 RACK1
RAD17 RAD18 RAD51AP1 RAD54B RAD9B RAET1G RAI1 RAI14 RALB RALGAPA1 RALGAPA2 RALGAPB RALGPS2 RALYL RAN RANBP17 RANBP2 RANBP6 RAP1GAP RAPGEF2 RAPGEF3 RAPGEF5 RAPSN RARRES1 RARRES2
RARS1 RARS2 RASA3 RASAL2 RASD1 RASGRF1 RASGRF2 RASSF1 RASSF4 RAVER1 RBBP4 RBBP5 RBBP6 RBBP8 RBBP9 RBL1 RBL2 RBM15 RBM18 RBM19 RBM23 RBM25 RBM28 RBM34 RBM45
RBM5 RBM8A RBMS3 RBMX RBPJ RC3H1 RC3H2 RCAN3 RCC1L RCE1 RCHY1 RCOR3 RDH16 RDH8 RECK RECQL4 RECQL5 REEP1 REEP4 REG4 REL RELA RELCH RELT RENBP
REPS1 RER1 RERGL RETSAT REV1 REV3L REXO5 RFC5 RFPL4A RFT1 RFWD3 RFX5 RGP1 RGPD3 RGPD4 RGPD8 RGS2 RGS22 RGS3 RGS7 RGSL1 RHBDD2 RHBDD3 RHBDF1 RHBDL1
RHBDL3 RHBG RHCE RHOA RHOBTB3 RHOC RHPN1 RHPN2 RIC1 RIC3 RIDA RIF1 RIMKLA RIMS2 RIN2 RIOK1 RIOK2 RIOX2 RIPK1 RIPK2 RIPOR1 RIPOR3 RMDN1 RMND1 RMND5A
RNASEL RNASET2 RNF10 RNF111 RNF115 RNF121 RNF123 RNF125 RNF13 RNF130 RNF14 RNF145 RNF167 RNF168 RNF17 RNF180 RNF185 RNF19B RNF2 RNF20 RNF214 RNF24 RNF25 RNF32 RNF38
RNF39 RNF7 RNF8 RNFT2 RNGTT RNPEP RNPEPL1 RO60 RORC RP9 RPA2 RPA3 RPAP3 RPE RPF1 RPGRIP1 RPL12 RPL22 RPL24 RPL26L1 RPL4 RPL41 RPL6 RPL7 RPL8
RPLP2 RPP30 RPRD2 RPS14 RPS16 RPS2 RPS20 RPS23 RPS27A RPS6KA1 RPS6KA4 RPS6KB1 RPS6KB2 RPS6KC1 RPS8 RPS9 RPTOR RPUSD3 RRBP1 RRP1 RRP12 RRP15 RRP1B RRP36 RRP9
RSBN1L RSF1 RSPH10B RSPH9 RSRC2 RTCA RTN3 RTN4 RTN4IP1 RTRAF RUFY2 RUFY3 RUMY1 RUNDC1 RUSC1 RUSF1 RUVBL1 RWDD3 RXYLT1 RYK S100A14 SACK1A SAFB2 SAMD12 SAMD4B
SAMD7 SANBR SAP130 SAP18 SAP30BP SAPCD2 SARS1 SART3 SASH1 SATB1 SATB2 SAXO4 SBF1 SBNO1 SCAF4 SCAF8 SCAMP1 SCAMP3 SCAMP4 SCAPER SCCPDH SCFD1 SCFD2 SCLT1 SCMH1
SCML1 SCML4 SCN3A SCN7A SCNN1D SCPEP1 SCRIB SCRN3 SCUBE1 SCYL1 SCYL3 SDC3 SDCCAG8 SDHA SDHB SDHC SDK1 SEC13 SEC14L1 SEC14L2 SEC14L4 SEC16A SEC22C SEC23A SEC23IP
SEC24B SEC31A SEC61A1 SEC61G SEC63 SECISBP2L SECTM1 SEL1L SELENBP1 SELENOF SELENON SELENOP SELL SEMA4A SEMA5A SEMA6A SEMA6C SENP6 SEPTIN14 SEPTIN6 SEPTIN7 SERBP1 SERGEF SERINC1 SERINC2
SERINC5 SERP1 SERPINA10 SERPINA9 SERPINB1 SERPINB6 SERPINE2 SERPINF2 SET SETD2 SETD4 SETD5 SETDB1 SF3A1 SF3A2 SF3A3 SF3B2 SF3B3 SFI1 SFPQ SFSWAP SFT2D2 SFXN4 SFXN5 SGCA
SGK1 SGO2 SGPP1 SGSM1 SGSM3 SGTA SGTB SH2B2 SH2D4A SH3BP2 SH3BP5L SH3D19 SH3GLB2 SH3TC1 SH3YL1 SHARPIN SHC3 SHE SHISA4 SHISA5 SHKBP1 SHMT2 SHOC2 SHPRH SHQ1
SHROOM1 SHTN1 SIDT1 SIGLEC1 SIGLEC14 SIGLEC8 SIN3B SIPA1L2 SIPA1L3 SIRPA SIRPB1 SIRT3 SIRT4 SKIC3 SKP1 SLAIN2 SLAMF7 SLAMF8 SLAMF9 SLC11A2 SLC12A2 SLC12A4 SLC12A7 SLC12A8 SLC12A9
SLC15A2 SLC16A10 SLC16A14 SLC17A1 SLC17A2 SLC17A8 SLC17A9 SLC18B1 SLC19A3 SLC1A2 SLC1A6 SLC22A23 SLC22A25 SLC22A3 SLC23A1 SLC23A3 SLC24A4 SLC25A15 SLC25A16 SLC25A23 SLC25A32 SLC25A33 SLC25A46 SLC26A7 SLC26A8
SLC27A3 SLC27A4 SLC28A3 SLC29A2 SLC29A3 SLC29A4 SLC2A11 SLC2A3 SLC2A4RG SLC2A8 SLC30A10 SLC30A5 SLC30A6 SLC30A9 SLC31A1 SLC33A2 SLC34A1 SLC35B1 SLC35B3 SLC35F2 SLC35F3 SLC35F5 SLC36A4 SLC37A2 SLC37A3
SLC38A2 SLC38A5 SLC38A6 SLC39A11 SLC39A13 SLC39A4 SLC39A5 SLC39A8 SLC43A1 SLC43A2 SLC44A3 SLC44A5 SLC45A1 SLC47A1 SLC47A2 SLC48A1 SLC4A10 SLC4A4 SLC4A7 SLC4A9 SLC52A2 SLC5A10 SLC5A9 SLC60A1 SLC66A1
SLC66A2 SLC67A1 SLC6A12 SLC6A13 SLC6A9 SLC71A2 SLC7A2 SLC7A6 SLC9A4 SLC9A7 SLC9A8 SLC9B2 SLC9C2 SLCO1A2 SLCO1B1 SLCO2B1 SLCO4C1 SLF1 SLF2 SLIT3 SLK SLMAP SLTM SLU7 SMAP1
SMAP2 SMARCA2 SMARCE1 SMC2 SMC5 SMC5-DT SMCHD1 SMG1 SMG5 SMG7 SMIM20 SMIM24 SMIM7 SMOC1 SMOX SMPD4 SMPDL3B SMTNL1 SMU1 SMURF2 SMYD2 SMYD3 SNAP29 SNAP47 SNAP91
SNAPC2 SNAPC3 SNAPC4 SNCAIP SND1 SNRPA1 SNRPF SNTB1 SNUPN SNX1 SNX11 SNX13 SNX19 SNX2 SNX21 SNX22 SNX31 SNX4 SNX7 SOCS4 SORBS2 SORBS3 SORCS2 SORT1 SOX6
SP1 SP100 SP140L SPAG1 SPAG4 SPAST SPATA18 SPATA20 SPATA21 SPATC1L SPATS2L SPCS1 SPECC1 SPEF1 SPEF2 SPEG SPEN SPI1 SPIDR SPINK14 SPNS1 SPNS2 SPOCK3 SPON1 SPP2
SPPL2B SPRY3 SPRYD3 SPRYD7 SPTA1 SPTAN1 SPTBN1 SPTBN2 SPTBN5 SPTLC3 SPTY2D1 SQOR SRM SRMS SRP68 SRP9 SRPK1 SRPRA SRPRB SRRM2 SRSF11 SSB SSBP2 SSH1 SSH3
SSR4 SSRP1 SSX2IP ST13 ST3GAL1 ST3GAL3 ST7L ST8SIA4 ST8SIA5 ST8SIA6 STAB1 STAG1 STAG2 STAG3L5P-PVRIG2P-PILRB STAM STAMBP STAMBPL1 STAP1 STAP2 STARD13 STARD3 STARD3NL STAU1 STAU2 STIM2
STIP1 STK10 STK3 STK31 STK36 STOX2 STPG1 STPG2 STRA8 STRADB STRBP STRIP1 STRIP2 STT3A STX17 STX18-AS1 STX2 STX7 STXBP3 STYXL1 SUB1 SUCO SUGP1 SUGT1 SULF1
SULT2A1 SUMF2 SUMO2 SUN1 SUPT16H SUPT3H SUPT5H SUPT6H SUPV3L1 SUSD4 SVEP1 SYCP3 SYF2 SYK SYNC SYNCRIP SYNE2 SYNE3 SYNJ2 SYNPO2L SYNRG SYT12 SYT2 SYT3 SYTL3
SYTL4 SYVN1 SZRD1 SZT2 TACC1 TACC2 TACR3 TADA1 TADA2A TAF15 TAF1B TAF1C TAF1D TAF2 TAF3 TAF4B TAF5L TAF6 TAFA4 TANC2 TANK TAOK1 TAOK2 TAOK3 TAP2
TAPBP TARBP1 TARBP2 TARS1 TAS1R1 TAS1R3 TASOR TASOR2 TASP1 TATDN3 TAX1BP1 TBC1D1 TBC1D14 TBC1D15 TBC1D16 TBC1D2 TBC1D22A TBC1D22B TBC1D23 TBC1D2B TBC1D31 TBC1D32 TBC1D4 TBC1D8 TBC1D9
TBCD TBCE TBCK TBK1 TBL2 TBL3 TBX19 TBX2 TBXAS1 TCAF1 TCAIM TCEA3 TCF25 TCF4 TCF7 TCF7L1 TCF7L2 TCP1 TCP11 TCTN2 TCTN3 TDG TDO2 TDP1 TDP2
TDRD10 TDRD3 TDRD6 TDRD7 TDRKH TEAD2 TEAD4 TECPR1 TECPR2 TEFM TEKT2 TEKT5 TENM1 TENT2 TENT4A TENT5C TERB1 TERF1 TESK2 TEX10 TEX9 TF TFB1M TFCP2 TFEB
TFG TG TGFBI TGFBR3 TGIF1 TGM2 TGM4 TGOLN2 THADA THAP3 THAP4 THAP5 THOC3 THOP1 THRAP3 THSD7A THUMPD2 THYN1 TIE1 TIGIT TIMELESS TIMM10B TIMM17B TIMM21 TIMM23
TIMP2 TIPIN TJP3 TK2 TKFC TLCD3A TLE1 TLE2 TLE3 TLE4 TLK1 TLN1 TLN2 TM2D1 TM2D2 TM4SF4 TM7SF2 TM9SF2 TM9SF3 TMA16 TMBIM6 TMC2 TMC4 TMC6 TMCO1
TMCO4 TMED10 TMED6 TMED9 TMEM116 TMEM131 TMEM14C TMEM150A TMEM150B TMEM161A TMEM161B TMEM176A TMEM183A TMEM184A TMEM184B TMEM185A TMEM192 TMEM218 TMEM222 TMEM232 TMEM242 TMEM245 TMEM258 TMEM33 TMEM40
TMEM45A TMEM50A TMEM50B TMEM54 TMEM62 TMEM63A TMEM63B TMEM65 TMEM71 TMEM87B TMEM91 TMEM94 TMF1 TMPRSS11E TMPRSS11F TMPRSS9 TMT1A TMTC1 TMX3 TNC TNFAIP1 TNFRSF10B TNFRSF14 TNFRSF19 TNFRSF21
TNFRSF25 TNIP1 TNIP2 TNK2 TNKS TNKS2 TNPO1 TNPO3 TNRC6B TNS1 TNS3 TOGARAM2 TOM1 TOMM20 TOMM22 TOMM5 TOP1MT TOP2B TOP3B TOP6BL TOR1B TOR3A TOX TP53I11 TPCN2
TPD52L1 TPR TPRA1 TPRG1L TPTE TRA2A TRAF1 TRAF2 TRAF3 TRAF6 TRAFD1 TRAK1 TRAK2 TRANK1 TRAPPC10 TRAPPC12 TRAPPC13 TRAPPC3 TRAPPC6B TRDMT1 TRERF1 TRIM2 TRIM26 TRIM31 TRIM35
TRIM38 TRIM4 TRIM40 TRIM41 TRIM47 TRIM55 TRIM58 TRIM61 TRIM71 TRIO TRIP11 TRMT1 TRMT11 TRMT13 TRMT2A TRMT44 TRMT5 TRMT6 TRMT61B TRMT9B TRMU TRPA1 TRPC3 TRPC4AP TRPM4
TRPM7 TRPM8 TRPV1 TRRAP TRUB1 TRUB2 TSACC TSEN2 TSGA10 TSLIG1 TSNARE1 TSPAN15 TSPAN17 TSPAN18 TSPAN31 TSPAN33 TSPAN4 TSPAN9 TSR1 TSR3 TTC1 TTC13 TTC14 TTC17 TTC19
TTC23 TTC23L TTC27 TTC3 TTC38 TTC39A TTC39C TTC7A TTLL1 TTLL4 TTN TTYH2 TUBB TUBGCP3 TUFT1 TULP3 TULP4 TUT4 TVP23B TXK TXN2 TXNDC12 TXNL1 TXNRD1 TYR
TYRO3 TYROBP TYW1B TYW3 U2SURP UBA6 UBAP2 UBAP2L UBE2B UBE2D1 UBE2D2 UBE2D3 UBE2D4 UBE2E1 UBE2Q1 UBE2Q2 UBE2W UBE2Z UBE3B UBE3C UBE4A UBE4B UBL7 UBN1 UBQLN4
UBR2 UBXN1 UBXN11 UBXN2B UBXN8 UCHL3 UCHL5 UCK2 UEVLD UFC1 UFSP2 UGDH UGGT2 UGP2 UGT2B15 UGT2B28 UGT2B7 UHMK1 UHRF2 UIMC1 ULK1 ULK2 ULK4 UNC13B UNC45B
UNC5A UNC5C UNC5D UNK UPF3A UPF3B UQCC6 UQCRB UQCRC1 URB1 URB2 URI1 URM1 UROD USF1 USF3 USH2A USO1 USP13 USP16 USP20 USP24 USP25 USP3 USP32
USP33 USP34 USP36 USP38 USP45 USP47 USP48 USP49 USP8 USP9Y UTP20 UTRN UTS2B UVRAG VAPA VARS1 VARS2 VASH2 VASP VCF1 VCP VCPIP1 VDAC1 VDAC3 VEZT
VIL1 VIPAS39 VIRMA VMP1 VPREB3 VPS13A VPS13D VPS18 VPS28 VPS35L VPS36 VPS37A VPS39 VPS4B VPS50 VPS51 VPS53 VPS54 VPS72 VPS8 VSIG10 VSIG8 VTA1 VWA5A VWA8
VWCE WASF1 WASHC2A WASHC2C WASHC3 WASHC4 WASL WBP11 WBP4 WDCP WDFY4 WDR1 WDR12 WDR13 WDR17 WDR18 WDR19 WDR26 WDR3 WDR33 WDR4 WDR41 WDR43 WDR45 WDR47
WDR48 WDR49 WDR5 WDR70 WDR73 WDR74 WDR75 WDR77 WDR90 WDSUB1 WIF1 WIPI2 WNK1 WNK4 WWC1 WWC2 WWP1 XAB2 XIRP2 XPA XPNPEP3 XPOT XRCC5 XRN1 XRN2
XTBD1 XXYLT1 XYLB YAE1 YBX1 YDJC YEATS4 YES1 YIPF3 YIPF7 YJU2 YTHDC2 YWHAQ YY1AP1 ZAN ZBTB17 ZBTB4 ZBTB41 ZBTB43 ZBTB7B ZC2HC1A ZC3H12B ZC3H12C ZC3H13 ZC3H15
ZC3H3 ZC3H4 ZCCHC10 ZCCHC17 ZCCHC4 ZDHHC11 ZDHHC15 ZDHHC2 ZDHHC6 ZER1 ZFAND1 ZFAND2B ZFAT ZFC3H1 ZFHX4 ZFP37 ZFP64 ZFP82 ZFPM1 ZFR ZFYVE16 ZFYVE28 ZFYVE9 ZKSCAN4 ZMAT2
ZMIZ2 ZMYM1 ZMYM2 ZMYM4 ZMYM6 ZMYND8 ZNF100 ZNF107 ZNF12 ZNF124 ZNF134 ZNF138 ZNF142 ZNF148 ZNF17 ZNF18 ZNF180 ZNF184 ZNF202 ZNF208 ZNF211 ZNF213 ZNF217 ZNF230 ZNF234
ZNF257 ZNF267 ZNF276 ZNF304 ZNF316 ZNF317 ZNF324B ZNF326 ZNF34 ZNF341 ZNF37A ZNF397 ZNF407 ZNF410 ZNF419 ZNF436-AS1 ZNF438 ZNF439 ZNF445 ZNF480 ZNF484 ZNF496 ZNF500 ZNF506 ZNF512
ZNF517 ZNF518A ZNF528 ZNF546 ZNF555 ZNF565 ZNF582 ZNF585B ZNF598 ZNF608 ZNF611 ZNF619 ZNF623 ZNF624 ZNF629 ZNF638 ZNF646 ZNF658 ZNF662 ZNF675 ZNF682 ZNF684 ZNF688 ZNF7 ZNF706
ZNF707 ZNF708 ZNF728 ZNF737 ZNF738 ZNF746 ZNF749 ZNF780B ZNF79 ZNF800 ZNF839 ZNG1B ZNG1F ZNHIT6 ZNRD2 ZNRF3 ZRANB3 ZSCAN20 ZSWIM5 ZUP1 ZWILCH ZYG11A ZYG11B ZYX ZZEF1

Genes annotated directly: IAGP from ClinVar; ISS from MouseDO (4):
CDKN1A, MCM9, SART1, UACA

Genes annotated directly: ISS from MouseDO (5):
- NFE2L1 (NFE2 like bZIP transcription factor 1)
- KRT18 (keratin 18)
- SAV1 (salvador family WW domain containing protein 1)
- PLAU (plasminogen activator, urokinase)
- TXNIP (thioredoxin interacting protein)

Shown not to apply (9):
- ALDH2 : no association, IAGP PMID:10737710
- GPX1 : no association, IAGP PMID:25894370
- GSTM1 : no association, IAGP PMID:20672314
- GSTT1 : no association, IAGP PMID:20672314
- IGF2R : no association, IAGP PMID:10347113
- MBL2 : no association, IAGP PMID:18221301
- PIK3CA : no association, IAGP PMID:16331247
- TERT : no association, IEP PMID:19184104
- XRCC1 : no association, IAGP PMID:29935355

Further genes annotated to more specific terms (1):
- PRKACA (protein kinase cAMP-activated catalytic subunit alpha)

Identifier: DOID:684
Synonyms: adult liver cancer; adult liver cancers; HCC; hepatocellular cancer; hepatocellular cancers; hepatocellular carcinomas
Parent terms: is a adenocarcinoma; is a liver carcinoma
Child terms with annotated genes: childhood hepatocellular carcinoma (1); Ruijs-Aalfs syndrome (1); fibrolamellar carcinoma (4); hepatocellular clear cell carcinoma (5); aflatoxins-related hepatocellular carcinoma (2); Hepatoblastoma Caused By Somatic Mutation (2)
